# sialate O-acetylesterase activity

Organism: Sus scrofa
Source: Gene Ontology annotations
Aspect: molecular function
Evidence codes: IBA biological aspect of ancestor; IEA electronic annotation

Catalysis of the reaction: N-acetyl-O-acetylneuraminate (free or glycosidically bound) + H2O = N-acetylneuraminate + acetate.

Genes annotated directly (1):
- SIAE (sialic acid acetylesterase): enables, IEA; IBA

Identifier: GO:0001681
Parent terms: is a acetylesterase activity
